microRNA set: Fyttd1
Species: Mus musculus
Database: miEAA, miRTarBase mature

microRNAs (3):
mmu-miR-9-5p, mmu-miR-494-3p, mmu-miR-425-5p
